Organism: Arabidopsis thaliana
Source: Gene Ontology annotations
Aspect: molecular function
Evidence codes: IBA biological aspect of ancestor; IDA direct assay

Genes annotated directly (6):
- AAT1 (amino acid transporter 1): enables, IDA PMID:15377779; IDA PMID:8618839
- BAC2 (Mitochondrial substrate carrier family protein): enables, IDA PMID:16730327
- BAT1: enables, IDA PMID:19199104; IBA
- CAT5 (cationic amino acid transporter 5): enables, IDA PMID:15377779
- LHT1 (lysine histidine transporter 1): enables, IDA PMID:9390441
- MBAC1 (Mitochondrial substrate carrier family protein): enables, IDA PMID:12631327

GO term: L-lysine transmembrane transporter activity
Enables the transfer of L-lysine from one side of a membrane to the other. L-lysine is 2,6-diaminohexanoic acid.
Identifier: GO:0015189
Parent terms: is a basic amino acid transmembrane transporter activity; is a L-amino acid transmembrane transporter activity
